Organism: Arabidopsis thaliana
Source: Gene Ontology annotations
Aspect: cellular component
Evidence codes: IBA biological aspect of ancestor; IEA electronic annotation

Genes annotated directly (7):
- AT1G10320 (Zinc finger C-x8-C-x5-C-x3-H type family protein): part of, IEA; IBA
- AT1G60900 (U2 snRNP auxilliary factor, large subunit, splicing factor): part of, IBA
- AT2G33435 (RNA-binding (RRM/RBD/RNP motifs) family protein): part of, IBA
- AT3G44785 (Zinc finger C-x8-C-x5-C-x3-H type family protein): part of, IEA
- ATU2AF35A (U2 snRNP auxiliary factor small subunit): part of, IEA; IBA
- ATU2AF65A (U2 snRNP auxilliary factor, large subunit, splicing factor): part of, IBA
- U2AF35B (Zinc finger C-x8-C-x5-C-x3-H type family protein): part of, IEA; IBA

GO term: U2AF complex
A heterodimeric protein complex consisting of conserved large and small U2AF subunits that contributes to spliceosomal RNA splicing by binding to consensus sequences at the 3' splice site. U2AF is required to stabilize the association of the U2 snRNP with the branch point.
Identifier: GO:0089701
Synonyms: U2 accessory factor; U2AF
Parent terms: is a nuclear protein-containing complex
